# muscle cell migration

Organism: Homo sapiens
Source: Harmonizome dataset GO Biological Process Annotations 2025
Set type: biological process
Association: gene-biological process associations from curated gene annotations
Measurement: association by literature curation

The orderly movement of a muscle cell from one site to another, often during the development of a multicellular organism. (Gene Ontology, GO_0014812)

Genes (11):
AAMP CCN3 DDR1 ITGB1BP1 ITGB3 MEGF10 PLAT ROCK1 SIX1 TCP11L2 THBS4

Link: http://amigo.geneontology.org/amigo/term/GO:0014812
